# N-acetylglucosamine catabolic process

Organism: Aspergillus nidulans FGSC A4
Source: Gene Ontology annotations
Aspect: biological process
Evidence codes: IBA biological aspect of ancestor; IEA electronic annotation; IMP mutant phenotype

The chemical reactions and pathways resulting in the breakdown of N-acetylglucosamine. The D isomer is a common structural unit of glycoproteins in plants, bacteria and animals; it is often the terminal sugar of an oligosaccharide group of a glycoprotein.

Genes annotated directly (3):
- ANIA_01418 (putative glucosamine-6-phosphate deaminase): involved in, IBA; IEA
- ANIA_01428 (N-acetylglucosamine-6-phosphate deacetylase): involved in, IBA; IEA
- ANIA_01502 (protein nagA): acts upstream of or within, IMP PMID:12450128

Identifier: GO:0006046
Synonyms: N-acetylglucosamine breakdown; N-acetylglucosamine catabolism; N-acetylglucosamine degradation
Parent terms: is a N-acetylglucosamine metabolic process; is a glucosamine-containing compound catabolic process
